ZNF764 (Homo sapiens): relations recorded in curated interaction databases

ZNF764 interacts with ARMC7 (IntAct/BioGRID) [PMID 32296183]; CAMK2B (BioGRID) [PMID 33961781]; CBX5 (IntAct/BioGRID) [PMID 20562864, 28514442, 33961781]; CBY2 (IntAct/BioGRID) [PMID 32296183]; CCDC125 (IntAct/BioGRID) [PMID 32296183]; CCDC85B (IntAct/BioGRID) [PMID 16189514]; CLK2 (IntAct/BioGRID) [PMID 32296183]; CTC1 (BioGRID) [PMID 33961781]; CUL3 (BioGRID) [PMID 35563538]; CYP24A1 (IntAct/BioGRID) [PMID 28514442]; CYSRT1 (IntAct/BioGRID) [PMID 32296183]; DDX39A (BioGRID) [PMID 32393512]; DTX2 (IntAct/BioGRID) [PMID 32296183]; DVL3 (IntAct/BioGRID) [PMID 32296183]; EHMT2 (BioGRID) [PMID 33961781]; ELAVL1 (BioGRID) [PMID 19322201]; ERBIN (IntAct/BioGRID) [PMID 28514442, 33961781]; FBLN1 (BioGRID) [PMID 33961781]; FBLN5 (BioGRID) [PMID 33961781]; FHL5 (IntAct/BioGRID) [PMID 32296183]; GNE (IntAct/BioGRID) [PMID 28514442, 33961781]; GOLGA6L9 (IntAct/BioGRID) [PMID 32296183]; GTF3C1 (IntAct/BioGRID) [PMID 28514442, 33961781]; GTF3C2 (IntAct/BioGRID) [PMID 28514442, 33961781]; GTF3C3 (IntAct/BioGRID) [PMID 28514442, 33961781].
ZNF764 interacts with GTF3C4 (BioGRID) [PMID 33961781]; HELZ2 (BioGRID) [PMID 33961781]; HNF4A (BIND) [PMID 14988562]; HNRNPF (IntAct/BioGRID) [PMID 32296183]; HOOK1 (IntAct/BioGRID) [PMID 32296183]; IPO8 (BioGRID) [PMID 33961781]; KDM5C (BioGRID) [PMID 33961781]; KPNA3 (IntAct/BioGRID) [PMID 32296183]; KRI1 (BioGRID) [PMID 33961781]; KRTAP1-3 (IntAct/BioGRID) [PMID 32296183]; KRTAP10-7 (IntAct/BioGRID) [PMID 32296183]; KRTAP10-9 (IntAct/BioGRID) [PMID 32296183]; KRTAP12-2 (IntAct/BioGRID) [PMID 32296183]; KRTAP2-3 (BioGRID) [PMID 32296183]; KRTAP2-4 (IntAct/BioGRID) [PMID 32296183]; KRTAP4-12 (IntAct/BioGRID) [PMID 16189514]; KRTAP4-4 (IntAct/BioGRID) [PMID 32296183]; LASP1 (IntAct/BioGRID) [PMID 28514442, 33961781]; LRRC1 (BioGRID) [PMID 33961781]; LTBP4 (BioGRID) [PMID 33961781]; MDFI (IntAct/BioGRID) [PMID 16189514, 32296183]; MDM2 (IntAct/BioGRID) [PMID 28514442, 33961781]; MID2 (IntAct/BioGRID) [PMID 32296183]; MRPS26 (BioGRID) [PMID 33961781]; MRPS31 (BioGRID) [PMID 33961781].
ZNF764 interacts with MRPS35 (BioGRID) [PMID 33961781]; MRPS5 (BioGRID) [PMID 33961781]; MRPS9 (BioGRID) [PMID 33961781]; MTUS2 (IntAct/BioGRID) [PMID 32296183]; MYO1E (IntAct/BioGRID) [PMID 28514442, 33961781]; NEBL (IntAct/BioGRID) [PMID 28514442, 33961781]; NISCH (BioGRID) [PMID 33961781]; OBSL1 (IntAct/BioGRID) [PMID 28514442, 33961781]; PICK1 (IntAct/BioGRID) [PMID 32296183]; PLSCR1 (IntAct/BioGRID) [PMID 16189514]; PPP1R37 (IntAct/BioGRID) [PMID 32296183]; PPP2CA (IntAct/BioGRID) [PMID 28514442, 33961781]; RECQL4 (BioGRID) [PMID 33961781]; RPS27A (IntAct/BioGRID) [PMID 28514442, 33961781]; S100B (BioGRID) [PMID 33961781]; SH3KBP1 (IntAct/BioGRID) [PMID 28514442, 33961781]; SH3PXD2A (IntAct/BioGRID) [PMID 28514442, 33961781]; SH3PXD2B (IntAct/BioGRID) [PMID 28514442, 33961781]; SMARCAD1 (IntAct/BioGRID) [PMID 28514442, 33961781]; SNX18 (IntAct/BioGRID) [PMID 28514442, 33961781]; SUFU (IntAct/BioGRID) [PMID 16189514, 28514442, 32296183, 33961781]; TRAF7 (IntAct/BioGRID) [PMID 28514442, 33961781]; TRIM24 (IntAct/BioGRID) [PMID 28514442, 33961781]; TRIM27 (IntAct/BioGRID) [PMID 28514442, 33961781]; TRIM28 (IntAct/BioGRID) [PMID 28514442, 33961781].
ZNF764 interacts with TRIM33 (BioGRID) [PMID 33961781]; TRIM38 (IntAct/BioGRID) [PMID 32296183]; TRIM39 (IntAct/BioGRID) [PMID 28514442, 33961781]; TRIM41 (IntAct/BioGRID) [PMID 28514442, 33961781]; USP34 (IntAct/BioGRID) [PMID 28514442, 33961781]; USP9X (BioGRID) [PMID 33961781]; VWCE (IntAct/BioGRID) [PMID 28514442, 33961781]; YTHDC2 (BioGRID) [PMID 33961781]; ZNF195 (BioGRID) [PMID 33961781]; ZNF316 (IntAct/BioGRID) [PMID 28514442, 33961781]; ZNF324 (BioGRID) [PMID 33961781]; ZNF330 (IntAct/BioGRID) [PMID 32296183]; ZNF408 (IntAct/BioGRID) [PMID 32296183]; ZNF813 (BioGRID) [PMID 33961781]; ZNF837 (IntAct/BioGRID) [PMID 32296183]; ZNF92 (BioGRID) [PMID 33961781]; ZRANB1 (IntAct/BioGRID) [PMID 32296183].